Organism: Rattus norvegicus
Source: Gene Ontology annotations
Aspect: biological process
Evidence codes: IBA biological aspect of ancestor; ISO sequence orthology; ISS sequence or structural similarity

Genes annotated directly (1):
- Mos (MOS proto-oncogene, serine/threonine kinase): involved in, ISS (happens during female meiosis II); IBA; ISO

Further genes annotated to more specific terms (2):
- Chfr (checkpoint with forkhead and ring finger domains)
- Ttk (Ttk protein kinase)

GO term: negative regulation of metaphase/anaphase transition of meiotic cell cycle
Any process that stops, prevents or reduces the frequency, rate or extent of metaphase/anaphase transition of meiotic cell cycle.
Identifier: GO:1902103
Synonyms: down regulation of meiotic metaphase/anaphase transition; down regulation of metaphase/anaphase transition of meiotic cell cycle; down-regulation of meiotic metaphase/anaphase transition; down-regulation of metaphase/anaphase transition of meiotic cell cycle; downregulation of meiotic metaphase/anaphase transition; downregulation of metaphase/anaphase transition of meiotic cell cycle
Parent terms: is a negative regulation of meiotic cell cycle phase transition; is a negative regulation of metaphase/anaphase transition of cell cycle; is a regulation of metaphase/anaphase transition of meiotic cell cycle; is a negative regulation of meiotic chromosome separation
Regulates: negatively regulates metaphase/anaphase transition of meiotic cell cycle
Child terms with annotated genes: meiotic spindle checkpoint signaling (2)
